MOLM-14
Homo sapiens, Enrichr library DepMap CRISPR GeneDependency CellLines 2023

Set type: genes whose CRISPR knockout reduces the fitness of a cancer cell line
Resource: https://depmap.org/

Genes (744):
TMEM242, MICOS10, MRPS33, TUFM, UTP14A, STN1, ZFP64, HNRNPA2B1, TAF5L, DOLK, PNKP, PARN, XRCC4, NDUFB6, GAB2, SUPT7L, MRPS2, TTYH3, YIPF3, MDM2, EARS2, OR4C46, COQ6, PYM1, BRD9,
NPB, ACSL4, PTP4A2, MAZ, CIB4, PET117, SMG8, HNRNPA1L2, TADA1, LAGE3, NDUFS7, LYPLA2, MBNL1, PTH2, TWNK, MYB, MRPL46, COQ10B, USP1, HCCS, DHODH, CMIP, MAP7, RBM15, OR2T29,
OLA1, IREB2, ENSA, TYRO3, KRTAP4-8, CNOT4, UQCR11, STRIP1, RTN4IP1, BMF, PRDM10, NDUFA7, CHTOP, MECR, DNAJC2, HNRNPF, NAA30, TXNRD1, KMT2A, ANKRD49, PPCDC, LARP1, CIMAP3, MCPH1, RFWD3,
CA5A, KCNC4, DYRK1A, DPH2, MEIS1, ENTREP3, POGZ, SLIRP, ADH5, YTHDF2, GLI4, CTDNEP1, BRPF1, PYGM, POLE3, ATIC, PYURF, ST3GAL1, RAB34, LDLRAP1, MYCBP, KRTAP5-3, RPIA, FDFT1, OR10A4,
LRRC37A3, KRT33A, TRIM28, TTC33, MEN1, SLC30A9, GCN1, LENG1, GNB1, CLPX, HDAC8, GADD45GIP1, MRPL19, RBM12, TIMMDC1, PSIP1, GATB, FANCF, LAMTOR4, TOX4, PDS5A, SIRT6, PDCD10, BLTP2, RCOR1,
ZFP36L2, TMEM127, TOMM70, RABIF, TRIP6, MUC20, UQCRB, DICER1, ZNF143, PRR22, ARID2, ORC3, HSP90AB1, IRF8, KAT2A, METTL17, HMGN1, CD6, MRPL16, TAF1D, COX6C, VAPA, ZMYM3, MRPL42, RCC1L,
MBD2, H2AC7, RAB18, MRPL47, SLC7A5, MTG1, MRPL28, MTIF2, TIPARP, TIMM17A, AKTIP, EMC4, MRPL11, VPS35L, POLR1G, CAD, SLC35G3, SRSF9, MRPL9, GFM1, TERT, KRTAP5-1, ECSIT, CHCHD3, GFM2,
JMJD1C, TADA3, INTS15, NFATC2IP, NME2, FAM50A, USB1, TDG, FBXO11, UQCRQ, NME6, AHRR, COX16, RANBP1, BRAP, MRPS17, TK1, SLC4A5, PRR12, CNN2, STAT5B, JADE2, WDR4, C19orf25, NDUFA3,
SDHA, MED10, ARF1, MIPEP, SMARCC1, SPTLC2, SLC5A3, POT1, IFITM2, CLK2, PPCS, CDK13, POLG2, BRD7, ATPAF2, EP300, COA6, SSBP1, GLRX5, NDUFC1, LIAS, PDCD6, PGM3, KMT2D, MRPL48,
FLI1, ATXN10, NDUFAF3, MRPS27, NSUN4, HEATR5B, WDR59, ZC3H7A, CDK6, COA5, GET1, HELZ, RASA4, COASY, YPEL1, AKIRIN1, PABIR1, SMS, HCN2, BCL2, AGAP2, TMEM63A, XTBD1, DMAC1, MRPS25,
KAT6A, COQ7, GTPBP10, C3orf38, PTCD1, IGFBP4, SLC6A6, NDUFB8, MRPL3, CD2BP2, MBTPS2, HSD17B10, NUTM2A, IPO4, FLT3, CEBPA, CERS2, SINHCAF, HEMK2, MYBL2, LGALS9, RBPJ, ACAD9, TMOD4, SIK3,
TEDC1, KRT31, AQP7, PSME2, DAZAP1, RAB13, DLST, HOXD13, RAB5C, GRSF1, GATC, CAB39, COX5B, NDUFB11, PFAS, PDZK1, SUB1, MZT2A, BRIP1, WASHC2C, CUL9, MTO1, RBFA, CR1L, NDUFAF6,
OGA, MTRFR, IMPDH2, TADA2B, POC1A, MRPL12, TSC2, MTHFD1, NDUFAF7, LRRC37A2, ZNF217, XRCC2, PHF12, KDM8, DLD, KATNB1, NDUFV1, ICAM5, MED13L, MED7, TWF1, MRPS28, BRD2, MICOS13, MAFG,
TRIT1, NDUFA2, PDSS1, POLG, SATB1, EXOC4, MED25, THAP5, MDM4, DNLZ, MMP17, PFKFB4, NDUFS2, KRTAP4-3, UQCC1, CXXC1, H3C11, DRAP1, MDH2, ERCC1, SEPHS2, MED15, CYP2A13, CRYGD, C9orf78,
INTS14, CTBP2, MAPKAP1, ATP1B3, DCPS, SLX4, PPM1D, GART, MTA2, PPP1R35, MRE11, HNRNPD, WDR48, MRPL20, KDSR, RAD51B, PRUNE1, RAD54L2, VEZT, FOXO3, MED19, ATP5MG, RABEPK, CYB5B, BRI3,
NDUFA8, COQ2, KAT7, CCNC, FH, DPH6, SPTSSA, NDUFB2, NDUFB5, FAAH, TAFAZZIN, HMBS, PDE12, MMGT1, ALAS1, NIPBL, CACNB3, OR2T35, IGLON5, CEP55, ENDOG, KRT4, NUBPL, INAFM1, NDUFA9,
COX6B1, NAMPT, MRPS18B, CNOT11, TFB1M, SLC22A17, NDUFAF5, GET4, MIEN1, SP1, MRPL14, TRMT6, CADM4, ESCO2, PHIP, MED24, COQ3, TRMT10C, BOLA3, PLG, COMMD3, FANCI, ZNF644, DAXX, MIOS,
WDR26, MED13, MRM3, RHOF, CIART, COA7, FASTKD4, RING1, EIF5AL1, COXFA4, SLC38A2, RNASEH2A, MAML1, HIGD2A, SEMA3G, MPV17, UROS, SDHAF2, NMNAT1, SSX5, WSB1, MRPS15, VPS16, ZC3H13, CHD1,
C1D, PRPF39, IER3, MRPS35, HSPA14, YBEY, MARCHF5, RHOA, PDXK, ERAL1, IGFALS, DHX29, GTF2I, USP17L13, ZC3H10, RFK, MYSM1, TRUB2, C1orf56, UBE2S, WAC, ATAD5, ATP2B1, LSM12, STAG2,
METTL1, MTERF4, NUDT16L1, BIRC2, CARS2, OR1E2, SPI1, WDFY3, IPPK, ZBTB7A, LARS2, POTEH, CHD8, COX11, EIF4H, IRF2BP2, SLC7A1, MRPL23, FANCC, HLA-C, RBSN, CHRAC1, SMARCD1, SIN3B, SDHB,
HOMER3, DRG1, QRSL1, PCNP, RNASEH1, FAF2, TTC14, DDX17, NGRN, RNASEH2C, LCE1B, PPM1G, KRAS, ZNF705B, CITED2, DDX28, GCSH, PBX2, FARS2, RANBP3, CEP170B, PTTG1, C1QBP, SETD2, MRPL24,
GOLGA8M, MARCHF6, TTBK1, IPMK, ERCC6L, SRRD, LRP8, NOA1, DACH1, FKBP8, GJD3, CYC1, SYNCRIP, NISCH, LIPT1, MRPL13, SLC25A5, MRPL17, LIPT2, PRDX2, NFE2L1, CRK, KHDC1, ACTR5, VPS45,
PCNX3, ABHD15, SLMAP, CHTF8, CUL2, RPRD1B, RTRAF, GRAP2, ORC2, MT2A, DPPA2, TAF6L, LDB1, SHOC2, DDN, ACD, TEN1, NDUFA6, TNNT2, FRG2C, PTBP1, G6PD, FANCG, ZNF658, VMA21,
CCND3, TNPO1, PPP1R18, RPS6KA1, ZEB2, PSME3, RAB10, H3-3B, AHCYL1, DSCC1, GTPBP8, MPPE1, EMC1, H3C4, CXCL2, NDUFB4, COMMD6, RMI2, UBE3D, MTERF3, CBFB, CCDC137, DNAJB6, UMPS, RPUSD3,
GSC2, MEAF6, MBTD1, ZNHIT1, AGPS, PDE7A, IQGAP3, ZNF687, FOSL2, ENO1, SOWAHB, PLEKHM1, CEND1, MAPK14, MICU1, NFU1, PDCL, RICTOR, LIG1, CSK, NDUFV2, SLC25A26, CTRB2, PIK3CD, DDI2,
TMEM208, SLC31A1, HOXA10, MSL1, TRNAU1AP, COX18, PSMF1, ALAD, NDUFA1, MED23, ELOVL1, DET1, MTFMT, NSMCE1, LHX4, MPV17L2, DCAF15, DNAAF5, ATP5MGL, IRF2, FBLIM1, ATN1, CHTF18, NDUFA5, ABHD17A,
DUSP22, ICMT, UBE2T, GLS, TRMT61A, RTL8A, PEF1, IBA57, WDR89, GDF1, TPRKB, C19orf67, NACA2, KRT32, DENND4A, PRB2, NAA35, ARPC2, ARHGEF5, MRPL18, HDGFL2, MTF1, CDIN1, KNTC1, MEF2D,
YEATS2, TBC1D10C, SUZ12, BCS1L, RSPH9, POM121, EEFSEC, TMEM276, HIC2, TRPV4, ATP5PF, BTAF1, SMIM3, ITPK1, MRM2, ISCA1, ZC3H4, ABHD11, ZNF285, CEP43, VEZF1, NDUFS1, SLC4A7, FPGS, PLAGL2,
TEFM, TAF4, REXO2, RALGAPA1, OR2T27, RNF168, UQCR10, UBE2J2, MRPL15, PRORP, SNRPA, NSUN5, DPH1, DOT1L, GNG5, PEDS1, MRPL52, COQ5, ZMYND8, FAAP100, FOXRED1, WARS2, TFAP4, MLX, ELOF1,
SCARB1, SIRT7, COP1, MRPL22, CDC42SE1, ZBTB2, GFI1, NSMCE4A, QRICH1, CTAG2, MATCAP1, POLE4, GOT2, MRPL58, RPUSD4, MESD, RNF123, DARS2, ZNF613
